Gene list: Loss Of GABAergic Neurons MP:0003246
Species: Mus musculus
Database: Enrichr library MGI Mammalian Phenotype Level 4 2024
Set type: genes associated with a phenotype
Resource: http://www.informatics.jax.org/

Genes (9):
Arx DLX6-AS1 Plaur Drd1 Helt Cln5 Clcn3 Ppt1 Ptf1a
